protein serine/threonine kinase activity
Drosophila melanogaster, Gene Ontology annotations

Catalysis of the reactions: ATP + protein serine = ADP + protein serine phosphate, and ATP + protein threonine = ADP + protein threonine phosphate.

Identifier: GO:0004674
Parent terms: is a protein kinase activity
Child terms with annotated genes: transmembrane receptor protein serine/threonine kinase activity (5); 3-phosphoinositide-dependent protein kinase activity (1); AMP-activated protein kinase activity (1); calcium/calmodulin-dependent protein kinase activity (10); myosin light chain kinase activity (3); cyclic nucleotide-dependent protein kinase activity (8); cyclin-dependent protein serine/threonine kinase activity (13); eukaryotic translation initiation factor 2alpha kinase activity (2); diacylglycerol-dependent serine/threonine kinase activity (7); G protein-coupled receptor kinase activity (2); MAP kinase activity (7); MAP kinase kinase kinase activity (7); ribosomal protein S6 kinase activity (2); pyruvate dehydrogenase (acetyl-transferring) kinase activity (1); MAP kinase kinase kinase kinase activity (2); RNA polymerase II CTD heptapeptide repeat kinase activity (6); IkappaB kinase activity (1); calcium-dependent protein serine/threonine kinase activity (5); histone H3S10 kinase activity (1); histone H3T11 kinase activity (1); tau-protein kinase activity (6); histone H3T3 kinase activity (1); Rho-dependent protein serine/threonine kinase activity (1); histone H2AT120 kinase activity (1)
Aspect: molecular function
Evidence codes: IBA biological aspect of ancestor; IDA direct assay; IEA electronic annotation; IGI genetic interaction; IMP mutant phenotype; ISM sequence model; ISS sequence or structural similarity; NAS non-traceable author statement; TAS traceable author statement

Genes annotated directly (86):
- rl (rolled): enables, IDA (has input gro) PMID:18216172; IDA (has input cic) PMID:27601662; IDA (has input Jra) PMID:8946916; IBA
- grp (grapes): enables, NAS PMID:9197245; IEA
- Slik (Sterile20-like kinase): enables, IDA PMID:17060498; IMP PMID:18283112; IEA; IBA
- mTor (mechanistic Target of rapamycin): enables, TAS; IEA; ISS; IBA; 1 more
- Lkb1 (Lkb1 kinase): enables, IMP (has input Sik3; part of positive regulation of protein serine/threonine kinase activity; part of positive regulation of lipid storage) PMID:25996931; IEA; ISS; IBA
- fray (frayed): enables, IMP PMID:25086033; IEA; IBA
- Nek2 (Nek2): enables, IDA (has input dsh; part of positive regulation of canonical Wnt signaling pathway) PMID:23583758; IEA; IBA
- trc (tricornered): enables, IDA PMID:15479641; IMP PMID:32022690; IEA; ISS; 2 more
- mbt (mushroom bodies tiny): enables, IMP PMID:12490550; IDA PMID:18636970; IEA; IBA
- Raf (Raf oncogene): enables, IDA PMID:1461284; IDA PMID:8423783; IEA
- gek (genghis khan): enables, IDA PMID:9371783; IEA; IBA; ISS PMID:9371783
- gish (gilgamesh): enables, IDA (has input arr; part of positive regulation of canonical Wnt signaling pathway) PMID:16987508; IDA (has input arr; part of positive regulation of canonical Wnt signaling pathway) PMID:20059949; IDA (has input smo; part of positive regulation of smoothened signaling pathway) PMID:27280464; IDA (has input ex; part of negative regulation of hippo signaling) PMID:31567070; 2 more
- sqa (spaghetti-squash activator): enables, IMP PMID:21169990; IEA
- SAK (Sak kinase): enables, IDA PMID:21987638
- CG9962 (uncharacterized protein): enables, IDA PMID:16987508; IEA; IBA
- CaMKII (Calcium/calmodulin-dependent protein kinase II): enables, IDA PMID:10458610; IDA (has input Dronc; part of negative regulation of apoptotic signaling pathway) PMID:20700104; IDA (has input Grasp65) PMID:29017032; IEA
- Pdk1 (Phosphoinositide-dependent kinase 1): enables, IDA (has input Akt) PMID:11344272; IDA (part of negative regulation of TORC1 signaling; occurs in cytoplasmic side of plasma membrane; has input Lkb1; directly negatively regulates protein serine/threonine kinase activator activity) PMID:36899949; IEA; IBA
- Cdk1 (Cyclin-dependent kinase 1): enables, IDA (has input gnu) PMID:28555567; IEA
- p38b (p38b MAP kinase): enables, NAS PMID:10022918; IDA PMID:24277934; IBA
- S6KL (S6 Kinase Like): enables, IDA (has input tkv; part of negative regulation of BMP signaling pathway; part of negative regulation of neuromuscular junction development) PMID:25748449; IEA; IBA
- CG7094 (uncharacterized protein): enables, IDA PMID:16987508; IEA; IBA
- nmo (nemo): enables, IDA (has input Mad; part of negative regulation of BMP signaling pathway) PMID:17507407; IDA PMID:21552260; IDA PMID:22394486; IDA (has input pk; part of regulation of establishment of planar polarity) PMID:29758044; 2 more
- CG9222 (uncharacterized protein): enables, IDA PMID:40335644; IEA; ISS; IBA
- Rok (Rho kinase): enables, IDA PMID:10570971; IDA PMID:11301004; IMP (has input sqh; part of maintenance of epithelial cell apical/basal polarity) PMID:37953688; TAS; 1 more
- Tao (Tao): enables, IMP PMID:17449640; IDA (has input hpo; part of positive regulation of hippo signaling) PMID:22075147; IDA (has input msn) PMID:29754801; IDA (has input GckIII) PMID:30458981; 2 more
- CkIIalpha (casein kinase IIalpha): enables, IDA PMID:12446764; IDA (has input smo; part of positive regulation of smoothened signaling pathway) PMID:20876583; IDA PMID:6298230; IDA PMID:6589223; 3 more
- Hipk (Homeodomain interacting protein kinase): enables, IDA PMID:15802274; IDA (has input gro) PMID:19013449; IDA (has input arm; part of positive regulation of canonical Wnt signaling pathway) PMID:19088090; IDA (has input slmb) PMID:21628596; 6 more
- fj (four-jointed): enables, IDA PMID:18635802; IEA; IBA
- Nak (Numb-associated kinase): enables, IEA; IBA; ISS PMID:9418906
- Pak (p21-activated kinase): enables, IDA PMID:10399914; IEA; IBA
- Pitslre (pitslre): enables, IEA; IBA; ISS PMID:1378625; ISS PMID:8930898
- Sik3 (Salt-inducible kinase 3): enables, IDA (has input HDAC4; part of insulin receptor signaling pathway) PMID:21565616; IDA (has input sav; part of negative regulation of hippo signaling) PMID:23263283; IMP (has input HDAC4; part of negative regulation of protein import into nucleus; part of positive regulation of lipid storage) PMID:25996931; IDA (has input Zw) PMID:28132818; 2 more
- gwl (greatwall): enables, IDA PMID:21852956; IDA PMID:22649080; IEA; IBA
- ninaC (neither inactivation nor afterpotential C): enables, IDA PMID:8755717; IEA; IBA
- bsk (basket): enables, TAS; IEA
- dco (discs overgrown): enables, IMP (has input dsh) PMID:16824921; IMP (has input dsh; part of positive regulation of canonical Wnt signaling pathway) PMID:16824922; IDA PMID:16987508; IDA PMID:17893330; 6 more
- Gprk2 (G protein-coupled receptor kinase 2): enables, IDA (has input smo) PMID:20844016; IDA (has input smo; part of positive regulation of smoothened signaling pathway) PMID:25009998; IDA (has input smo) PMID:26863604; IMP (has input smo; part of positive regulation of smoothened signaling pathway) PMID:27280464; 3 more
- LIMK1 (LIM domain kinase 1): enables, IDA PMID:11027607; IEA; IBA
- p38c (p38c MAP kinase): enables, IBA; IEA
- lok (loki): enables, NAS PMID:9507063; IEA; IBA
- Cdk7 (Cyclin-dependent kinase 7): enables, IDA (has input yki; part of protein stabilization) PMID:31857346; IDA PMID:9450931; IEA
- Lk6 (Lk6 kinase): enables, IDA PMID:15487973; IEA
- Pkn (Protein kinase N): enables, IEA; IBA; ISS PMID:9125115
- png (pan gu): enables, IDA PMID:11044392; IDA PMID:28555567; IEA; IBA
- fu (fused): enables, IDA (has input cos; part of smoothened signaling pathway) PMID:11934882; IMP (has input cos; part of smoothened signaling pathway) PMID:17671093; IDA (has input cos; part of smoothened signaling pathway) PMID:21664578; IDA (has input cos; has input Su(fu)) PMID:21844892; 9 more
- Cdc7 (Cdc7 kinase): enables, IEA; IBA; ISS PMID:25451925
- Eip63E (Ecdysone-induced protein 63E): enables, IEA; ISS PMID:8930898
- Tlk (Tousled-like kinase): enables, IDA (has input asf1) PMID:14561777; IEA; IBA
- Doa (Darkener of apricot): enables, IDA (has input eEF1gamma) PMID:24163433; IDA (has input Cpsf6) PMID:29606597; IDA PMID:9885562; IEA; 1 more
- IKKepsilon (I-kappaB kinase epsilon): enables, IMP (has input Diap1) PMID:16887178; IDA PMID:21316589; IEA; IBA
- Prp4k (Pre-mRNA processing factor 4 kinase): enables, IDA (has input yki; part of positive regulation of hippo signaling) PMID:29695716; IEA; IBA
- Tak1 (TGF-beta activated kinase 1): enables, IDA (has input imd) PMID:28377500; IDA PMID:35905720; TAS; IEA
- Sik2 (Salt-inducible kinase 2): enables, IMP (has input Crtc; part of insulin receptor signaling pathway) PMID:18460334; IDA (has input Crtc) PMID:21127058; IDA (has input sav; part of negative regulation of hippo signaling) PMID:23263283; IEA; 1 more
- Pink1 (PTEN-induced putative kinase 1): enables, IDA (has input park) PMID:24901221; IMP PMID:27906179; IDA PMID:29456190; IDA PMID:29563254; 6 more
- SRPK (SR Protein Kinase): enables, IDA PMID:11158320; IEA; IBA
- Cdk8 (Cyclin-dependent kinase 8): enables, IDA (has input Cpsf6) PMID:29606597
- bt (bent): enables, IEA; ISS PMID:7844153
- Pkc53E (Protein C kinase 53E): enables, IMP PMID:28051179; IDA PMID:8383533; IEA; IBA
- IKKbeta (I-kappaB kinase beta): enables, IDA (has input Rel; part of peptidoglycan recognition protein signaling pathway) PMID:19497884; IBA
- Akt (Akt kinase): enables, IDA PMID:10962553; IDA (part of insulin receptor signaling pathway) PMID:11862217; IDA PMID:12172554; IDA (has input gig; part of insulin receptor signaling pathway; part of positive regulation of cell growth; part of negative regulation of TOR signaling) PMID:12172554; 10 more
- aurA (aurora A): enables, IDA PMID:18854163; IDA PMID:25484300; IEA
- bsd (back seat driver): enables, IDA (has input polo; part of larval somatic muscle development) PMID:35140224; IEA; IBA
- Pak3 (Pak3): enables, IDA PMID:15777717; IEA; IBA
- hppy (happyhour): enables, IDA (has input wts; has input mats) PMID:26364751; IDA (has input wts; part of positive regulation of hippo signaling) PMID:27462435; IEA
- Cdk5 (Cyclin-dependent kinase 5): enables, IDA PMID:22388889
- polo (polo): enables, IDA PMID:8890161; IBA
- sgg (shaggy): enables, IDA (has input ci; part of negative regulation of smoothened signaling pathway) PMID:11912487; IDA (has input arm) PMID:11927557; IDA PMID:11955435; IDA (has input arm; part of negative regulation of canonical Wnt signaling pathway; has input dsh) PMID:14966281; 9 more
- CG5790 (uncharacterized protein): enables, IEA; IBA; ISS PMID:25451925
- hpo (hippo): enables, IDA PMID:12941273; IDA (has input sav; part of hippo signaling; has input wts; part of hippo signaling) PMID:12941273; IDA PMID:14502295; IDA PMID:16860746; 6 more
- CkIalpha (Casein kinase Ialpha): enables, IDA (has input arm; part of negative regulation of canonical Wnt signaling pathway) PMID:11927557; IDA (has input arm; part of negative regulation of canonical Wnt signaling pathway) PMID:14966281; IMP (has input smo; part of positive regulation of smoothened signaling pathway) PMID:15598741; IDA PMID:16987508; 6 more
- wts (warts): enables, IDA (has input yki; part of hippo signaling) PMID:16096061; IDA (has input yki; part of hippo signaling) PMID:17889654; IMP (has input yki; part of hippo signaling) PMID:18256197; TAS; 2 more
- CG3631 (uncharacterized protein): enables, ISS PMID:22900076
- pll (pelle): enables, IDA (has input Traf6) PMID:11447260; IDA PMID:11881810; IDA (has input cact; part of Toll signaling pathway; part of positive regulation of ubiquitin-dependent protein catabolic process) PMID:24086459; IMP (has input Cka; part of positive regulation of protein catabolic process) PMID:26824654; 3 more
- aurB (aurora B): enables, IMP (has input FB:FBgn0001199) PMID:11266459; IDA PMID:25484300; IEA; ISS
- Tssk (Testis-specific serine/threonine kinase): enables, IDA PMID:37149634; IEA; ISS; IBA
- Strn-Mlck (Stretchin-Mlck): enables, IMP (has input fln) PMID:32753389; IEA
- mnb (minibrain): enables, IDA (has input wts; part of negative regulation of hippo signaling) PMID:23955303; IDA (has input cic) PMID:27601662; IEA; IBA
- aPKC (atypical protein kinase C): enables, IDA PMID:10995441; IDA PMID:18614576; IDA PMID:18854163; IDA PMID:19375318; 6 more
- Lrrk (Leucine-rich repeat kinase): enables, IMP PMID:18701920; IDA PMID:20624856; IDA PMID:22998870; IMP (has input Akt) PMID:24916379; 1 more
- par-1 (par-1): enables, IDA PMID:11951092; IDA PMID:14675534; IDA PMID:19081075; IDA PMID:28222093; 2 more
- JIL-1 (JIL-1 kinase): enables, IDA PMID:10445035; IEA; IBA
- CG12147 (uncharacterized protein): enables, IDA PMID:16987508; IEA; IBA
- dop (drop out): enables, IEA; IBA; ISM PMID:24803657
- Atg1 (Autophagy-related 1): enables, IMP (has input Pax) PMID:17952025; IDA (has input Unc-76) PMID:19056884; IMP PMID:21169990; IEA; 1 more
- Pka-C1 (Protein kinase, cAMP-dependent, catalytic subunit 1): enables, IDA (has input ci; part of negative regulation of smoothened signaling pathway) PMID:11912487; IDA PMID:22500634; IMP (has input smo; part of positive regulation of smoothened signaling pathway; has input ci; part of negative regulation of smoothened signaling pathway) PMID:25289679; IMP (has input meng) PMID:29473541; 3 more
- sff (sugar-free frosting): enables, IEA; ISS PMID:21205799

Genes annotated directly: enables, IEA; IBA (38):
- AMPKalpha (AMP-activated protein kinase alpha subunit)
- Asator (asator)
- aux (auxilin)
- ball (ballchen)
- Cdc2rk (Cdc2-related kinase)
- CG10177 (uncharacterized protein)
- CG1227 (uncharacterized protein)
- CG17698 (uncharacterized protein)
- CG2577 (uncharacterized protein)
- CG3008 (uncharacterized protein)
- CG31145 (uncharacterized protein)
- CG32944 (uncharacterized protein)
- CG42366 (uncharacterized protein)
- CG4629 (uncharacterized protein)
- CG4945 (uncharacterized protein)
- CG6800 (uncharacterized protein)
- CG7236 (uncharacterized protein)
- CG8173 (uncharacterized protein)
- Drak (Death-associated protein kinase related)
- Dyrk2 (Dual-specificity tyrosine phosphorylation-regulated kinase 2)
- fs(1)h (female sterile (1) homeotic)
- GckIII (Germinal centre kinase III)
- inaC (inactivation no afterpotential C)
- Ire1 (Inositol-requiring enzyme-1)
- meng (meng-po)
- Mps1 (Monopolar spindle 1)
- msn (misshapen)
- PhKgamma (Phosphorylase kinase gamma)
- Pk34A (Protein kinase at 34A)
- Pkc98E (Protein C kinase 98E)
- Pkcdelta (Protein kinase C delta)
- PKD (Protein Kinase D)
- RIOK1 (RIO kinase 1)
- S6k (Ribosomal protein S6 kinase)
- Srpk79D (Serine-arginine protein kinase at 79D)
- sti (sticky)
- tefu (telomere fusion)
- Wnk (Wnk kinase)

Genes annotated directly: enables, IEA; ISS (10):
CASK, CG17528, gskt, KP78a, KP78b, ksr, Nuak, Pka-C2, Taf1, Takl2

Genes annotated directly: enables, IEA (36):
CG4839, Cdk2, Gprk1, Mekk1, Mos, PEK, CG12069, Haspin, Pkg21D, for, babo, Pka-C3, tkv, Myt1, CaMKI, Cdk4, Ack, Cdk12, Bub1, Mkk4, RIOK2, Gcn2, hep, S6kII, Ack-like,
lic, Cdk9, MAPk-Ak2, put, slpr, Dsor1, wnd, Ask1, Takl1, BubR1, sax

Genes annotated directly: enables, IEA; ISS; IBA (9):
Aduk, CG8565, mei-41, niki, nonC, Pask, Snrk, Tcs5, Vps15

Genes annotated directly: enables, IBA (5):
cdi Erk7 p38a tbrd-1 Dyrk3

Shown not to apply (1):
- Prm (Paramyosin): enables, IBA

Complexes and other annotated entities (11):
- ATG1 protein kinase complex: enables, NAS PMID:22562043
- ATR-ATRIP DNA damage-sensing kinase complex: enables, NAS PMID:10559981
- Beta-catenin destruction complex, Apc variant: enables, NAS PMID:24931405
- Beta-catenin destruction complex, Apc2 variant: enables, NAS PMID:24931405
- Casein kinase II complex: enables, IDA PMID:12446764
- Chromosomal passenger complex, meiotic variant: enables, NAS PMID:18268101
- Chromosomal passenger complex, mitotic variant: enables, NAS PMID:25798441
- DBF4-dependent Cdc7 kinase complex: enables, IDA PMID:25451925
- LKB1-STRAD-MO25 serine/threonine protein kinase complex: enables, NAS PMID:36899949
- TORC1 complex: enables, NAS PMID:22493059
- TORC2 complex: enables, NAS PMID:22493059

Further genes annotated to more specific terms (2):
wit, Pdk
